# CRD-mediated mRNA stability complex

Organism: Drosophila melanogaster
Source: Gene Ontology annotations
Aspect: cellular component
Evidence codes: IBA biological aspect of ancestor

A protein complex that binds to, and promotes stabilization of, mRNA molecules containing the coding region instability determinant (CRD). In human, it may consist of IGF2BP1, HNRNPU, SYNCRIP/HNRNPQ, YBX1, and DHX9.

Genes annotated directly (1):
- Unr (Upstream of N-ras): part of, IBA

Identifier: GO:0070937
Synonyms: coding-region determinant of instability-mediated mRNA stability complex; coding-region instability determinant -mediated mRNA stability complex
Parent terms: is a intracellular protein-containing complex
